Organism: Homo sapiens
Source: Harmonizome dataset GO Biological Process Annotations 2015
Set type: biological process

Genes (66):
PIK3R1, MTOR, CDC42, SRC, GRB2, MAP3K14, PAK1, MAPKAP1, CCL21, HLA-DPA1, TNFSF4, CARD11, CD80, HHLA2, PDCD1, LYN, RAC1, CD28, PIK3CA, TNFSF14, HLA-DRB4, PTPN6, TNFRSF13C, CCL19, PAK3,
VAV1, AKT1, PAK2, CD274, CD86, TNFRSF14, HLA-DQB1, PTPN11, CD247, LGALS1, YES1, FYN, HLA-DRB5, HLA-DRB3, MAP3K8, TNFSF13B, CD24, PDCD1LG2, DPP4, HLA-DRB1, TMIGD2, RICTOR, CAV1, LCK, GRAP2,
CD5, HLA-DPB1, CD3D, HLA-DRA, PDPK1, CD3G, HLA-DQB2, ICOS, CSK, CTLA4, HLA-DQA2, MLST8, LGALS8, BTLA, CD4, CD3E

Gene list: t cell costimulation
The process of providing, via surface-bound receptor-ligand pairs, a second, antigen-independent, signal in addition to that provided by the T cell receptor to augment T cell activation. (Gene Ontology, GO_0031295)
Link: http://amigo.geneontology.org/amigo/term/GO:0031295
